# phosphatidylserine lysophospholipase A1 activity

Organism: Saccharomyces cerevisiae S288C
Source: Gene Ontology annotations
Aspect: molecular function
Evidence codes: EXP inferred from experiment; IEA electronic annotation

Catalysis of the reaction: a 1-acyl-sn-glycero-3-phospho-L-serine + H2O = sn-glycero-3-phospho-L-serine + a fatty acid + H+.

Genes annotated directly (2):
- PLB1 (lysophospholipase): enables, EXP PMID:10497163; IEA
- PLB2 (lysophospholipase): enables, IEA

Identifier: GO:0120560
Synonyms: phosphatidylserine lysophospholipase A1-type activity
Parent terms: is a lysophospholipase A1 activity
